microRNA set: branching involved in lymph vessel morphogenesis (GO:0060854)
Species: Mus musculus
Database: miEAA, GO Annotations indirect mature

microRNAs (7):
mmu-miR-466d-5p, mmu-miR-200a-3p, mmu-miR-200b-3p, mmu-miR-466i-5p, mmu-miR-466l-5p, mmu-miR-15a-5p, mmu-miR-466k
